Pathway: IL5-mediated signaling events
Species: Rattus norvegicus
Database: NCI-Nature Pathway Interaction Database, Enrichment Map gene sets
Note: members projected from human orthologs

Genes (13):
Cish, Csf2rb, Grb2, Il5, Il5ra, Jak2, Lyn, Pik3r1, Pim1, Ptpn11, Sdcbp, Stat5a, Stat5b
